PFOCR Pathways 2023
Organism: Homo sapiens
Source: Enrichr
Each entry lists genes read from a pathway figure of a published paper.

## PMC3507315 F9
Genes: INS2, RHEB, TSC2, BRAF, RICTOR, INS, MTOR

## PMC3507431 F2
Genes: SRC, PTEN, PDK1, SIRT1, MTOR

## PMC3508164 F12
Genes: GSK3B, APC, WNT3A, LRP6, LRP5, DKK1

## PMC3509664 F3
Genes: IRS1, IRS2, TSC2, BRAF, EIF4E, MTOR, FOXO1

## PMC3509664 F8
Genes: MAVS, IRF3, TRIM25, TRAF3, ISG15

## PMC3511325 F9
Genes: SOCS3, IL6, STAT3, BAX, JAK1, JAK2

## PMC3512188 F3
Genes: PPM1D, ATM, TP53, SIRT1, CDC42, MDM2

## PMC3512410 F2
Genes: RBBP4, ATM, RBBP7, ATR, RUNX2

## PMC5711827 F1
Genes: TBK1, ESX1, IRF3, NOD2, CGAS, TLR4

## PMC3513366 F1
Genes: TG, APC, STAT3, PI3, BRAF, CD44, DCLK1

## PMC3513983 F3
Genes: MAVS, TBK1, IRF3, TANK, TLR3

## PMC7144527 F8
Genes: RNF125, MYD88, GSDMD, CASP4, CASP5, NLRP3, CASP1, TLR4

## PMC3199966 F1
Genes: DES, PC, SMS-PS, PCX, SMS, PGP, GPAT3, PEMT

## PMC3516599 F1
Genes: DHTKD1, AASS, AASDH, AADAT, PIPOX, GCDH

## PMC3516764 F9
Genes: FABP5, CRABP2, RARB, PDK1, SIRT1, AJUBA

## PMC6279568 F5
Genes: NRAS, IRS1, STAT3, MET, HRAS, KRAS, EGFR, IGF1R

## PMC3517080 F5
Genes: PCNA, TUBB3, PA2G4, MYH9, VDAC1, GFAP

## PMC3517092 F1
Genes: SNX3, RAB7A, SNX27, VPS35, VPS29

## PMC3517905 F1
Genes: NSF, PRKCZ, CAT, BDNF, PDK1, MTOR, PIN1

## PMC3518132 F8
Genes: LAT2, PTEN, GRB2, PDK1, LAT

## PMC3518257 F7
Genes: BAD, AIP, BAX, GRB2, GFAP, CBL

## PMC3518467 F1
Genes: STAT3, GFAP, MTOR, HES3, TYR

## PMC4833639 F1
Genes: PAK1, AMT, RAC1, ULK1, CD36, ARF6

## PMC3518872 F6
Genes: SRC, GAB1, CAMK4, GRB2, ADRA2A

## PMC3519537 F5
Genes: EEF2K, RHEB, RPS6, AKT1, PTEN, RICTOR, C2

## PMC7214542 F1
Genes: CRP, HPR, GALP, CAMP, PTS, XYLB

## PMC3520048 F2
Genes: EEF2K, IRS1, RHEB, TSC2, TSC1, RICTOR, PDK1

## PMC3520542 F13
Genes: ELOVL2, ELOVL5, ELOVL6, FASN, RICTOR, PCK1, FADS2, FADS1

## PMC3520610 F1
Genes: SMAD3, SKI, SMAD2, SMAD4, DROSHA, SMAD7

## PMC3520610 F2
Genes: JUN, SMAD4, TRAF4, TRAF6, DROSHA, RHO

## PMC3520610 F5
Genes: TGFB1, SMAD3, SMAD2, TF, SMAD4, TRF

## PMC3520616 F1
Genes: LYN, BCR, SYK, BTK, PLCG2

## PMC3521387 F7
Genes: CALCR, PRL, LEPR, HTR2A, PLAT, LPA

## PMC3521387 F8
Genes: POR, FAS, PRL, SAG, OSM, LTA

## PMC3522801 F1
Genes: E2F1, MRE11, BAX, ATM, BRCA1, RAD50, MDM2

## PMC3523565 F1
Genes: NRAS, PDGFRB, PTEN, BRAF, ARAF, MTOR, IGF1R

## PMC3523822 F1
Genes: DPH1, DPH2, DPH3, DPH5, DPH6, DPH7

## PMC3524085 F7
Genes: CREBBP, RELA, NCOR2, NCOA1, STAT3, RBM8A, NR3C1, STAT5A

## PMC3524152 F2
Genes: TRAF6, BCL10, TAB2, TAB1, MALT1

## PMC7552046 F5
Genes: MAVS, TBK1, TRAF6, IRF3, TAB3, IRF7, TAB2, TLR3

